Gene set: Lymphedema-posterior choanal atresia syndrome ORPHA:99141
Species: Homo sapiens
Database: Enrichr library Orphanet Augmented 2021
Set type: genes associated with a disease
Resource: http://www.orphadata.org/

Genes (101):
PLOD2, TEAD1, RBMS2, APBB2, FAM114A1, RASSF8, ENAH, MYO1B, RASAL2, TJP1, CAV2, ARHGAP29, THSD4, PTPRK, AXL, AMOTL1, SCARA3, MAGI1, COL12A1, TENM3, PARVA, ALDH7A1, RND3, DCBLD2, KANK2,
CHST3, FERMT2, ANTXR1, CALD1, PTPN14, LRIG3, DOCK1, AJUBA, CCN1, GNG12, GJC1, FKBP9, EFEMP1, COL4A2, EHD2, YAP1, PTPRG, GPR161, AHNAK2, PHLDB2, MYO10, PHLDB1, ARSJ, LAMC1, TANC1,
ARHGEF10, AMOTL2, BMPR1A, DOCK7, NXN, FBLIM1, GULP1, TTC23, LAMB1, FRMD6, SYDE1, RAI14, RBFOX2, COL4A1, ZNF462, PPFIBP1, YES1, GLI2, WWTR1, CAP2, EGFR, FSTL1, UACA, SERTAD4, FKBP10,
LARP6, PLS3, SNAI2, GPX8, FKBP14, NCKAP1, KIRREL1, DDAH1, MID1, CCN2, SRGAP1, PRRG1, SIX4, CRIM1, NUAK1, FIGN, FAT1, OSMR, MET, SH3D19, PPP2R3A, PTPN21, CAVIN1, TPM1, CAV1,
DST
